Organism: Sus scrofa
Source: Gene Ontology annotations
Aspect: molecular function
Evidence codes: IBA biological aspect of ancestor; IEA electronic annotation; ISS sequence or structural similarity

Genes annotated directly (1):
- PTN (pleiotrophin): enables, ISS; IEA

Genes annotated directly: enables, IBA (5):
- A0A286ZXU0
- A0A4X1U576
- ARPP19 (cAMP regulated phosphoprotein 19)
- ENSA (endosulfine alpha)
- PRR3 (proline rich 3)

Genes annotated directly: enables, IEA (22):
- A0A5G2QC63
- CIP2A
- CRY2 (cryptochrome circadian regulator 2)
- ITPRID1 (ITPR interacting domain containing 1)
- LMTK2 (lemur tyrosine kinase 2)
- MGAT5 (alpha-1,6-mannosylglycoprotein 6-beta-N-acetylglucosaminyltransferase)
- PABIR1
- PHACTR1
- PHACTR2
- PHACTR3
- PPME1
- PPP1R10
- PPP1R11
- PPP1R14A
- PPP1R14B
- PPP1R14C
- PPP1R14D
- PPP1R1A
- PPP1R26
- PPP4R4
- RCAN1 (regulator of calcineurin 1)
- TIPRL (TOR signaling pathway regulator)

Genes annotated directly: enables, IEA; IBA (4):
F1SFT7, PPP1R1C, PPP1R1B, PPP1R2

Further genes annotated to more specific terms (4):
A0A5G2QHA0 MYOZ1 PABIR2 PPP1R8

GO term: protein phosphatase inhibitor activity
Binds to and stops, prevents or reduces the activity of a protein phosphatase.
Identifier: GO:0004864
Synonyms: phosphoprotein phosphatase inhibitor activity
Parent terms: is a phosphatase inhibitor activity; is a protein phosphatase regulator activity
Child terms with annotated genes: protein serine/threonine phosphatase inhibitor activity (10)
